Organism: Homo sapiens
Source: Harmonizome dataset CTD Gene-Chemical Interactions
Set type: chemical
Association: gene-chemical associations by manual literature curation
Measurement: association by literature curation

Genes (30):
ABCC1, AKT1, AKT1S1, BAK1, BAX, BBC3, BCL2, BCL2L1, BCL2L11, BID, CA9, CASP3, CASP7, CASP8, CASP9, EGF, H2AX, HIF1A, MAP2K1, MAP2K2, MAPK1, MAPK3, MCL1, MTOR, NDRG1,
PDK1, PMAIP1, RPS6, TP53, XIAP

Set: PI103
Link: http://ctdbase.org/detail.go?type=chem&acc=C522973
